Disease: Eye Color
Species: Homo sapiens
Database: DisGeNET, all sources
UMLS: C0015396
Class: Organism Attribute

Score 0.1 to 0.3 (13):
AFM, CTNNA2, HK1, IRF4, OCA2, TTC3, TYR, HERC2, SLC45A2, NPLOC4, FBXL17, VASH2, LINC02236
